# membrane fusion

Organism: Schizosaccharomyces pombe
Source: Gene Ontology annotations
Aspect: biological process
Evidence codes: IBA biological aspect of ancestor; IEA electronic annotation

The membrane organization process that joins two lipid bilayers to form a single membrane.

Genes annotated directly (1):
- uso1 (ER to Golgi tether Uso1): involved in, IBA

Genes annotated directly: involved in, IEA (6):
- bet1 (SNARE protein Bet1)
- fsv1 (SNARE Stx8)
- sec20 (SNARE protein Sec20)
- sft1 (SNARE protein Sft1)
- ufe1 (SNARE protein Ufe1)
- use1 (SNARE protein Use1)

Further genes annotated to more specific terms (24):
- vps8 (WD repeat-containing protein Vps8)
- pob1 (Boi family protein)
- tlg1 (SNARE protein Tgl1)
- pep7 (FYVE tethering component Pep7)
- ypt5 (GTPase Ypt5)
- ypt2 (GTPase Ypt2)
- ykt6 (SNARE protein Ykt6)
- sed5 (SNARE protein Sed5)
- vps3 (GTPase regulator Vps3)
- bos1 (SNARE protein Bos1)
- syb1 (synaptobrevin family receptor)
- vps41 (HOPS complex subunit Vps41)
- tht1 (nuclear membrane protein Tht1)
- sec22 (SNARE protein Sec22)
- spo3 (sporulation protein Spo3)
- vsl1 (SNARE protein Vam7)
- vti1 (SNARE protein Vti1)
- pep12 (SNARE Pep12)
- sey1 (GTP-binding protein Sey1)
- sec9 (protein transport protein)
- SPOM_SPCC61.04C (Rab GTPase-binding protein)
- tlg2 (SNARE protein Tlg2)
- gos1 (SNARE protein Gos1)
- psy1 (plasma membrane SNARE Psy1)

Identifier: GO:0061025
Synonyms: cellular membrane fusion
Parent terms: is a membrane organization
Child terms with annotated genes: organelle membrane fusion (26)
